Uterine Corpus Carcinosarcoma
Homo sapiens, DisGeNET, all sources

UMLS: C1704376
Class: Neoplastic Process

Score below 0.1, mostly text-mined (33):
PPP1R2C, ERBB2, CTNNB1, PIK3CA, TP53, AKT1, ALK, BIRC5, EGFR, ESR1, FLOT2, IGF2, L1CAM, SMAD2, POLE, SNAI2, FSCN1, SOX4, SOX9, STAT3, AURKA, TGFB1, TWIST1, UBB, XRCC2,
ARID1A, AURKB, NES, DICER1, SMUG1, RACGAP1, IGF2-AS, FBXW7
